Organism: Homo sapiens
Source: Rat Genome Database disease ontology annotations
Evidence codes: IAGP association of genotype and phenotype

Genes annotated directly (1):
- KMT2A (lysine methyltransferase 2A): IAGP from ClinVar; IAGP from OMIM; IAGP from ClinVar PMID:16199547; 12 more

Genes annotated directly: IAGP from ClinVar (4):
ARID1B, CHD7, SMC1A, SMC3

Disease: Wiedemann-Steiner syndrome
This disease is a congenital malformation syndrome characterized by hypertrichosis cubiti associated with short stature; consistent facial features, including long eyelashes, thick or arched eyebrows with a lateral flare, broad nasal bridge, and downslanting and vertically narrow palpebral fissures; mild to moderate intellectual disability; behavioral difficulties; and hypertrichosis on the back.
Identifier: DOID:9002112
Synonyms: Growth Deficiency and Mental Retardation with Facial Dysmorphism; hairy elbows, short stature, facial dysmorphism, and developmental delay; KMT2A-RELATED CONDITION; KMT2A-RELATED DISORDERS; WDSTS
Parent terms: is a intellectual disability; is a microcephaly; is a Facies; is a Growth Disorders; is a Contracture; is a Multiple Abnormalities
